# developmental and epileptic encephalopathy 118

Organism: Homo sapiens
Source: Rat Genome Database disease ontology annotations
Evidence codes: IAGP association of genotype and phenotype

A developmental and epileptic encephalopathy that is characterized by early-onset refractory epilepsy, severe global developmental delay usually with absent speech, hypotonia evolving to spastic quadriparesis, nystagmus, cortical visual impairment, and hematologic abnormalities that has material basis in heterozygous mutation in the TMEM63B gene on chromosome 6p21.

Genes annotated directly (1):
- TMEM63B (transmembrane protein 63B): IAGP from ClinVar; IAGP from OMIM; IAGP from ClinVar PMID:25741868; 1 more

Identifier: DOID:0061176
Parent terms: is a autosomal dominant disease; is a developmental and epileptic encephalopathy
